# negative regulation of bone resorption

Organism: Homo sapiens
Source: Harmonizome dataset GO Biological Process Annotations 2015
Set type: biological process

Any process that stops, prevents, or reduces the frequency, rate or extent of bone resorption. (Gene Ontology, GO_0045779)

Genes (8):
CALCA, IAPP, P2RX7, TNFRSF11B, TNFAIP3, CARTPT, CD38, CSK

Link: http://amigo.geneontology.org/amigo/term/GO:0045779
